GO term: protein disulfide isomerase activity
Species: Mus musculus
Database: Gene Ontology annotations
Description: Catalysis of the rearrangement of both intrachain and interchain disulfide bonds in proteins.
Identifier: GO:0003756
Synonyms: disulphide bond formation; protein disulfide-isomerase; protein disulphide isomerase activity; protein thiol-disulfide exchange; protein thiol-disulphide exchange
Parent terms: is a intramolecular oxidoreductase activity, transposing S-S bonds; is a catalytic activity, acting on a protein
Aspect: molecular function
Evidence codes: EXP inferred from experiment; IBA biological aspect of ancestor; IDA direct assay; IEA electronic annotation; IGI genetic interaction; IMP mutant phenotype; ISO sequence orthology; ISS sequence or structural similarity; TAS traceable author statement

Genes annotated directly (19):
- Pdia4 (protein disulfide isomerase associated 4): enables, IDA (has input Itgb3) PMID:28576878; IEA; ISS; IBA; 1 more
- Tmx1 (thioredoxin-related transmembrane protein 1): enables, EXP PMID:26246604; IDA PMID:29932915; IEA; ISO
- Pdia5 (protein disulfide isomerase associated 5): enables, IEA; IBA; ISO
- Gpx8 (glutathione peroxidase 8 (putative)): enables, IEA
- Pdia3 (protein disulfide isomerase associated 3): enables, IEA; ISS; IBA; ISO
- Pdia2 (protein disulfide isomerase associated 2): enables, TAS PMID:9115635
- Txndc5 (thioredoxin domain containing 5): enables, IGI with UniProtKB:P17967 PMID:12930873; IEA; IBA
- Tmx3 (thioredoxin-related transmembrane protein 3): enables, IEA; ISS; ISO
- Gpx7 (glutathione peroxidase 7): enables, IEA
- Itgb3 (integrin beta 3): enables, IEA; ISO
- Creld2 (cysteine-rich with EGF-like domains 2): enables, IEA
- Pdilt (protein disulfide isomerase-like, testis expressed): enables, IMP (occurs in sperm; has input Adam3) PMID:22357757
- Qsox1 (quiescin Q6 sulfhydryl oxidase 1): enables, ISS; IBA; IEA; ISO
- Creld1 (cysteine-rich with EGF-like domains 1): enables, IEA; ISS
- Enox1 (ecto-NOX disulfide-thiol exchanger 1): enables, IEA; ISO
- P4hb (prolyl 4-hydroxylase, beta polypeptide): enables, IEA; ISS; IBA; ISO
- Erp44 (endoplasmic reticulum protein 44): enables, ISS; IBA; IEA; ISO
- Pdia6 (protein disulfide isomerase associated 6): enables, IEA; ISS; ISO
- Txndc2 (thioredoxin domain containing 2 (spermatozoa)): enables, IDA PMID:12149401

Shown not to apply (2):
- Erp27 (endoplasmic reticulum protein 27): enables, IBA
- Pdia2 : enables, IBA
